Curated Gene Ontology annotations of one organism
Evidence codes: ISS sequence or structural similarity

glycerol metabolic process (biological process, GO:0006071)
- glpK (Glycerol kinase): involved in, ISS

glycerol kinase activity (molecular function, GO:0004370)
- glpK: enables, ISS

Organism: Listeria welshimeri serovar 6b str. SLCC5334
